fliceinhibitory
Homo sapiens, Harmonizome dataset GeneRIF Biological Term Annotations

Set type: biological term
Association: gene-biological term associations from literature-supported statements describing functions of genes
Measurement: association by literature curation

Genes (7):
FAS, CDK6, CASP8, TNFSF10, CFLAR, KITLG, TNFAIP3
